# alimentary muscle(WBbt:0005820)

Organism: Caenorhabditis elegans
Source: WormEnrichr library Anatomic Associations WormBase 2018
Set type: genes associated with an anatomical structure

Genes (559):
mboa-6, stn-2, pac-1, R09A8.5, ilys-2, cyld-1, sulp-3, cgt-1, tbx-2, pink-1, did-2, spsb-1, ergi-3, tns-1, daf-41, lin-23, pkn-1, ace-1, mkk-4, pudl-2, exp-2, asd-2, epg-3, lgc-35, gcy-35,
epg-5, unc-9, cbs-1, R13H4.5, let-60, mtm-1, gsa-1, gly-11, ife-4, blmp-1, ace-2, glc-2, snf-11, nas-14, sgcb-1, ncs-1, cri-2, hst-3.1, phf-5, glb-26, nas-6, nemp-1, myrf-1, nlp-3, unc-80,
dpy-23, oig-4, gly-19, tag-120, T22C1.6, T12D8.9, djr-1.2, mig-18, zig-6, tpk-1, efn-2, inx-10, frh-1, deg-1, fntb-1, daf-14, nas-32, D2007.1, unc-73, nlp-8, cct-7, npr-22, ags-3, aakg-3, glb-20,
nas-3, pal-1, unc-129, glc-1, fcho-1, sft-4, ceh-18, ncx-10, nfi-1, sma-6, wdr-48, zipt-17, elt-4, R12E2.7, ddr-1, Y40B1B.7, egl-44, glb-10, sup-18, ZK795.3, zag-1, nra-2, smp-2, vps-22, trpa-1,
scrm-3, nas-28, cua-1, cyp-33E2, lis-1, mlc-2, gsp-4, tag-250, uig-1, unc-94, islo-1, eat-16, nhr-207, miz-1, unc-98, rab-19, cwn-1, cki-1, nas-1, sulp-7, idpb-1, pud-3, ser-2, abu-5, abts-1,
egl-36, tag-123, ctn-1, trp-1, unc-68, inx-6, egl-19, acs-4, csk-1, ergi-2, unc-89, gcy-11, C18B2.3, lit-1, pak-1, pqn-57, cth-2, ari-1.1, adt-1, hlh-8, F41C3.8, ceh-22, trxr-1, alp-1, kin-18,
trak-1, ceh-34, crt-1, srlf-3, gar-3, daf-15, dig-1, jph-1, exc-4, Y105E8A.14, rtfo-1, aldo-1, nlr-1, nstp-4, yop-1, hlh-2, unc-103, nhr-40, inx-3, snr-5, lam-3, mls-1, sdpn-1, hsp-16.48, lim-9,
dpy-22, D2096.6, ced-1, cle-1, nas-23, puf-8, rgs-2, angl-1, sap-49, atg-16.2, mek-1, arf-6, gly-2, tag-30, chup-1, xbx-6, F08D12.7, mif-3, cfi-1, pfd-1, bath-42, mig-1, avr-15, set-18, npr-15,
amx-2, unc-51, sph-1, nhr-208, mboa-7, mir-1, gop-1, gpa-12, arf-1, tor-1, pxl-1, itr-1, unc-50, vps-36, rsu-1, cct-2, ikke-1, unc-63, mir-67, hsp-90, dlc-2, smp-1, tsct-1, ptl-1, selt-1.1,
ref-1, myo-2, slo-1, eva-1, C46H11.6, ver-1, pcbd-1, K05B2.2, kin-14, egl-20, chs-2, cln-3.1, daf-28, pha-4, gly-18, miro-1, clp-1, unc-17, srp-2, dsc-1, T04A6.1, lin-42, nkb-1, zfh-2, sma-1,
lgc-34, cwn-2, ifa-1, aex-2, sma-3, dylt-3, plr-1, nud-2, akt-2, lsy-22, cdh-4, unc-7, src-2, oxa-1, ant-1.2, kcc-1, num-1, pfd-6, mua-3, grl-11, snf-6, unc-27, srab-4, gap-2, mps-4,
unc-87, unc-38, asps-1, ubc-25, aqp-8, hlh-25, pash-1, anoh-1, F54C9.7, dys-1, pat-4, cdr-4, nhr-154, nhr-18, ilys-1, oga-1, eat-17, egl-30, tmie-1, unc-1, inx-1, pqn-35, anmt-3, npr-16, C41D11.3,
nhx-5, unc-54, pcs-1, ser-1, dyb-1, nlp-15, pfd-3, mnk-1, sea-2, hsp-4, cgt-3, scpl-1, epg-7, nhr-22, vps-2, bicd-1, anmt-2, hut-1, yap-1, unc-52, exc-5, lat-1, slc-5A12, tbc-2, T10B11.6,
lagr-1, pho-14, sel-7, gpa-2, gem-1, lgc-46, ooc-5, dhhc-10, F55C7.2, ceh-24, flp-5, nfm-1, C01B10.3, epg-9, cbpl-1, C01G6.4, tomm-70, nid-1, unc-71, myo-3, vps-25, sgca-1, ver-3, F09G2.2, unc-96,
rpl-10L, unc-36, atg-16.1, gei-8, cpna-2, Y47D3A.14, eat-20, mps-2, F08G12.1, hsp-16.1, acr-16, unc-29, smim-14, pha-2, kqt-1, gtl-2, acr-7, dre-1, ZK829.7, R04F11.5, pat-3, hen-1, elo-2, pcm-1, rab-14,
rab-6.2, acs-2, nas-15, C29F5.1, hsp-16.41, T28B8.1, ins-27, inx-2, ncr-1, sti-1, epi-1, dbl-1, daf-7, epg-8, pfd-5, des-2, abu-11, cog-1, smf-1, M03D4.4, aakg-4, pept-2, gpa-9, tcl-2, eat-2,
sli-1, lev-11, hlh-11, drp-1, lin-52, hmbx-1, inx-9, arf-5, pkc-3, mvb-12, zig-8, nucb-1, aff-1, gon-14, ZK792.7, rep-1, ucp-4, sca-1, cah-4, pnc-1, W06H8.6, ace-3, F23H11.5, nra-4, ceh-2,
spp-7, obr-3, mig-6, acs-20, ncx-8, mlc-1, drr-2, ric-3, lim-8, dhs-5, unc-15, ncx-2, ifb-1, C48B6.2, mig-14, exp-1, F41E7.6, C54D10.5, daf-5, clh-6, lst-1, R05G6.10, ilcr-2, acr-8, fre-1,
bbln-1, igcm-1, nkat-3, inx-8, inx-20, R02E4.1, inx-14, tig-2, nas-39, unc-53, K07F5.16, ilys-3, tomm-40, sup-10, unc-32, ace-4, abu-6, pax-1, frpr-4, madd-3, cpi-2, cpn-3, unc-95, rsbp-1, pdi-6,
lev-8, F13B12.1, peb-1, W05B10.4, abu-15, rga-3, ddo-2, dyn-1, sup-37, gnrr-1, chn-1, C33A11.2, unc-45, goa-1, inx-7, mec-6, nas-7, frpr-18, tax-6, tph-1, fhod-1, rig-1, hsp-16.2, arg-1, aak-2,
clec-78, cca-1, fln-2, fli-1, hmgr-1, rig-4, tni-3, ola-1, etr-1, aakb-1, K08D12.3, inx-11, epg-4, hsp-3, hgap-2, mrpl-44, bkip-1, nhx-8, unc-49, nhr-206, sms-1, unc-112, daf-12, prdx-2, fdgt-1,
madf-11, kin-29, hlh-29, mtm-6, igcm-3, tni-4, vav-1, ctl-3, ppk-3, ketn-1, nas-19, atg-13, mrp-5, slt-1, unc-22, unc-23, gpb-2, gas-1, gpr-158, unc-64, eat-5, mec-1, dhhc-4, F01F1.2, cts-1,
tat-3, pat-6, abu-14, unc-93, clh-3, ins-23, ufd-2, akt-1, kvs-1
